microRNA set: Pkia
Species: Mus musculus
Database: miEAA, miRTarBase mature

microRNAs (10):
mmu-miR-3065-5p, mmu-miR-344g-3p, mmu-miR-34b-5p, mmu-miR-496a-3p, mmu-miR-223-3p, mmu-miR-3079-3p, mmu-miR-758-3p, mmu-miR-425-5p, mmu-miR-181a-5p, mmu-miR-7b-5p
